# Familial Sudden Death

Organism: Rattus norvegicus
Source: Rat Genome Database disease ontology annotations
Evidence codes: ISO sequence orthology

Genes annotated directly (5):
- Scn1a (sodium voltage-gated channel alpha subunit 1): ISO from ClinVar PMID:25741868
- Flna (filamin A): ISO from ClinVar PMID:25741868
- Ankrd11 (ankyrin repeat domain 11): ISO from ClinVar PMID:25413698
- Ryr2 (ryanodine receptor 2): ISO from CTD PMID:31913406
- Brpf1 (bromodomain and PHD finger containing, 1): ISO from ClinVar PMID:25741868

Identifier: DOID:9002914
Parent terms: is a Sudden Death
